GO term: palmitoyl hydrolase activity
Species: Candida albicans SC5314
Database: Gene Ontology annotations
Description: Catalysis of a hydrolase reaction that removes a palmitoyl moiety from some substrate.
Identifier: GO:0098599
Parent terms: is a hydrolase activity
Child terms with annotated genes: palmitoyl-(protein) hydrolase activity (2)
Aspect: molecular function
Evidence codes: IEA electronic annotation

Genes annotated directly (1):
- CAALFM_CR04490CA (uncharacterized protein): enables, IEA

Further genes annotated to more specific terms (2):
- CAALFM_CR10500CA (uncharacterized protein)
- CAALFM_C502400WA (palmitoyl-(protein) hydrolase)
